Organism: Homo sapiens
Source: Enrichr library Rare Diseases AutoRIF Gene Lists
Set type: genes associated with a disease
Resource: https://amp.pharm.mssm.edu/geneshot/

Genes (29):
- AGRP (agouti related neuropeptide)
- BBS1 (Bardet-Biedl syndrome 1)
- BBS10 (Bardet-Biedl syndrome 10)
- BBS12 (Bardet-Biedl syndrome 12)
- BBS4 (Bardet-Biedl syndrome 4)
- C3 (complement C3)
- CPE (carboxypeptidase E)
- CRP (C-reactive protein)
- DCC (DCC netrin 1 receptor)
- DMPK (DM1 protein kinase)
- EIF2S3 (eukaryotic translation initiation factor 2 subunit gamma)
- GHRH (growth hormone releasing hormone)
- MAGEL2 (MAGE family member L2)
- MKRN3 (makorin ring finger protein 3)
- NDN (necdin, MAGE family member)
- NHLH2 (nescient helix-loop-helix 2)
- NPY (neuropeptide Y)
- PCSK1 (proprotein convertase subtilisin/kexin type 1)
- PRL (prolactin)
- PTH (parathyroid hormone)
- SELL (selectin L)
- SNRPF (small nuclear ribonucleoprotein polypeptide F)
- SNRPN (small nuclear ribonucleoprotein polypeptide N)
- SNURF (SNRPN upstream open reading frame)
- SPARC (secreted protein acidic and cysteine rich)
- SRI (sorcin)
- TNF (tumor necrosis factor)
- TRH (thyrotropin releasing hormone)
- UBE3A (ubiquitin protein ligase E3A)

Gene list: Mental retardation dysmorphism hypogonadism diabetes
